Organism: Homo sapiens
Source: DoRothEA
Confidence scale: A (highest, curated) to E (lowest, predicted from motifs or co-expression)

Confidence A, negative mode of regulation (4):
ABCA1, EAPP, ETF1, LORICRIN

Confidence A, positive mode of regulation (73):
- ADGRE5 (adhesion G protein-coupled receptor E5)
- AGTR1 (angiotensin II receptor type 1)
- ALPL (alkaline phosphatase, biomineralization associated)
- BPI (bactericidal permeability increasing protein)
- BTK (Bruton tyrosine kinase)
- CA9 (carbonic anhydrase 9)
- CCND1 (cyclin D1)
- CD14 (CD14 molecule)
- CD2AP (CD2 associated protein)
- CD83 (CD83 molecule)
- CDKN1A (cyclin dependent kinase inhibitor 1A)
- CDKN2A (cyclin dependent kinase inhibitor 2A)
- CDKN2B (cyclin dependent kinase inhibitor 2B)
- CDKN2D (cyclin dependent kinase inhibitor 2D)
- CHRNB4 (cholinergic receptor nicotinic beta 4 subunit)
- CNMD (chondromodulin)
- COL1A1 (collagen type I alpha 1 chain)
- COL2A1 (collagen type II alpha 1 chain)
- CTSB (cathepsin B)
- CTSL (cathepsin L)
- CYP17A1 (cytochrome P450 family 17 subfamily A member 1)
- CYP27A1 (cytochrome P450 family 27 subfamily A member 1)
- CYP2F1 (cytochrome P450 family 2 subfamily F member 1)
- CYP3A5 (cytochrome P450 family 3 subfamily A member 5)
- CYP3A7 (cytochrome P450 family 3 subfamily A member 7)
- DNASE2 (deoxyribonuclease 2, lysosomal)
- F2 (coagulation factor II, thrombin)
- F2R (coagulation factor II thrombin receptor)
- HMGA2 (high mobility group AT-hook 2)
- HOXB7 (homeobox B7)
- HSD17B1 (hydroxysteroid 17-beta dehydrogenase 1)
- HSD17B2 (hydroxysteroid 17-beta dehydrogenase 2)
- IGFBP1 (insulin like growth factor binding protein 1)
- IGFBP3 (insulin like growth factor binding protein 3)
- ITGA2 (integrin subunit alpha 2)
- ITGAD (integrin subunit alpha D)
- ITGAV (integrin subunit alpha V)
- KDR (kinase insert domain receptor)
- KLK3 (kallikrein related peptidase 3)
- LCAT (lecithin-cholesterol acyltransferase)
- LTC4S (leukotriene C4 synthase)
- MAOB (monoamine oxidase B)
- MMP2 (matrix metallopeptidase 2)
- MSH6 (mutS homolog 6)
- MUC2 (mucin 2, oligomeric mucus/gel-forming)
- MYC (MYC proto-oncogene, bHLH transcription factor)
- MYCN (MYCN proto-oncogene, bHLH transcription factor)
- NKX2-1 (NK2 homeobox 1)
- NOS3 (nitric oxide synthase 3)
- NOX4 (NADPH oxidase 4)
- OPRM1 (opioid receptor mu 1)
- PADI1 (peptidyl arginine deiminase 1)
- PADI3 (peptidyl arginine deiminase 3)
- PLAT (plasminogen activator, tissue type)
- PLAUR (plasminogen activator, urokinase receptor)
- RORA (RAR related orphan receptor A)
- SCGB2A1 (secretoglobin family 2A member 1)
- SCT (secretin)
- SCTR (secretin receptor)
- SLC19A3 (solute carrier family 19 member 3)
- SLC1A3 (solute carrier family 1 member 3)
- SLC9A2 (solute carrier family 9 member A2)
- SLC9A3 (solute carrier family 9 member A3)
- TCN2 (transcobalamin 2)
- TFF1 (trefoil factor 1)
- TGM4 (transglutaminase 4)
- TIMP1 (TIMP metallopeptidase inhibitor 1)
- TIMP2 (TIMP metallopeptidase inhibitor 2)
- TNF (tumor necrosis factor)
- TPMT (thiopurine S-methyltransferase)
- UBC (ubiquitin C)
- UTRN (utrophin)
- VEGFA (vascular endothelial growth factor A)

Transcription factor: SP3 (Sp3 transcription factor)
